Set: regulation of carbohydrate biosynthetic process
Species: Homo sapiens
Database: Harmonizome dataset GO Biological Process Annotations 2015
Description: Any process that modulates the frequency, rate or extent of the chemical reactions and pathways resulting in the formation of carbohydrates. (Gene Ontology, GO_0043255)
Link: http://amigo.geneontology.org/amigo/term/GO:0043255
Set type: biological process

Genes (78):
- ADCYAP1R1 (ADCYAP receptor type I)
- ADIPOQ (adiponectin, C1Q and collagen domain containing)
- AKT1 (AKT serine/threonine kinase 1)
- AKT2 (AKT serine/threonine kinase 2)
- AP2A1 (adaptor related protein complex 2 subunit alpha 1)
- ARPP19 (cAMP regulated phosphoprotein 19)
- C1QTNF12 (C1q and TNF related 12)
- C1QTNF2 (C1q and TNF related 2)
- C1QTNF3 (C1q and TNF related 3)
- CLK2 (CDC like kinase 2)
- CLTC (clathrin heavy chain)
- DYRK2 (dual specificity tyrosine phosphorylation regulated kinase 2)
- EGF (epidermal growth factor)
- ENPP1 (ectonucleotide pyrophosphatase/phosphodiesterase 1)
- EPM2AIP1 (EPM2A interacting protein 1)
- FBP1 (fructose-bisphosphatase 1)
- FOXO1 (forkhead box O1)
- GCG (glucagon)
- GCK (glucokinase)
- GFPT1 (glutamine--fructose-6-phosphate transaminase 1)
- GNMT (glycine N-methyltransferase)
- GPER1 (G protein-coupled estrogen receptor 1)
- GRB10 (growth factor receptor bound protein 10)
- GSK3A (glycogen synthase kinase 3 alpha)
- GSK3B (glycogen synthase kinase 3 beta)
- HRH1 (histamine receptor H1)
- IGF1 (insulin like growth factor 1)
- IGF2 (insulin like growth factor 2)
- IL6 (interleukin 6)
- INPP5K (inositol polyphosphate-5-phosphatase K)
- INS (insulin)
- INSR (insulin receptor)
- IRS1 (insulin receptor substrate 1)
- IRS2 (insulin receptor substrate 2)
- KAT2A (lysine acetyltransferase 2A)
- KAT2B (lysine acetyltransferase 2B)
- LEP (leptin)
- LEPR (leptin receptor)
- LHCGR (luteinizing hormone/choriogonadotropin receptor)
- MAS1 (MAS1 proto-oncogene, G protein-coupled receptor)
- MTCL2 (microtubule crosslinking factor 2)
- MTOR (mechanistic target of rapamycin kinase)
- NFKB1 (nuclear factor kappa B subunit 1)
- NR1D1 (nuclear receptor subfamily 1 group D member 1)
- NR3C1 (nuclear receptor subfamily 3 group C member 1)
- OGT (O-linked N-acetylglucosamine (GlcNAc) transferase)
- P2RY1 (purinergic receptor P2Y1)
- PASK (PAS domain containing serine/threonine kinase)
- PDGFB (platelet derived growth factor subunit B)
- PDK2 (pyruvate dehydrogenase kinase 2)
- PLEK (pleckstrin)
- POU1F1 (POU class 1 homeobox 1)
- PPARA (peroxisome proliferator activated receptor alpha)
- PPARGC1A (PPARG coactivator 1 alpha)
- PPP1CA (protein phosphatase 1 catalytic subunit alpha)
- PPP1CB (protein phosphatase 1 catalytic subunit beta)
- PPP1R3B (protein phosphatase 1 regulatory subunit 3B)
- PPP1R3D (protein phosphatase 1 regulatory subunit 3D)
- PPP1R3F (protein phosphatase 1 regulatory subunit 3F)
- PPP1R3G (protein phosphatase 1 regulatory subunit 3G)
- PPP4R3A (protein phosphatase 4 regulatory subunit 3A)
- PPP4R3B (protein phosphatase 4 regulatory subunit 3B)
- PTH (parathyroid hormone)
- PTH1R (parathyroid hormone 1 receptor)
- PTK2B (protein tyrosine kinase 2 beta)
- PTPN2 (protein tyrosine phosphatase non-receptor type 2)
- RANBP2 (RAN binding protein 2)
- SDHAF3 (succinate dehydrogenase complex assembly factor 3)
- SELENOS (selenoprotein S)
- SERPINA12 (serpin family A member 12)
- SESN2 (sestrin 2)
- SLC35B4 (solute carrier family 35 member B4)
- SNCA (synuclein alpha)
- SORBS1 (sorbin and SH3 domain containing 1)
- STK11 (serine/threonine kinase 11)
- TCF7L2 (transcription factor 7 like 2)
- TGFB1 (transforming growth factor beta 1)
- WDR5 (WD repeat domain 5)
